Organism: Homo sapiens
Source: miEAA, MNDR precursor

microRNAs (115):
hsa-mir-1-1, hsa-mir-106b, hsa-mir-1179, hsa-mir-1238, hsa-mir-1247, hsa-mir-1253, hsa-mir-1256, hsa-mir-1258, hsa-mir-1260b, hsa-mir-1269a, hsa-mir-1275, hsa-mir-1290, hsa-mir-1304, hsa-mir-130a, hsa-mir-130b, hsa-mir-132, hsa-mir-133b, hsa-mir-134, hsa-mir-135a-1, hsa-mir-135a-2, hsa-mir-135b, hsa-mir-137, hsa-mir-141, hsa-mir-143, hsa-mir-144,
hsa-mir-145, hsa-mir-148a, hsa-mir-148b, hsa-mir-149, hsa-mir-150, hsa-mir-154, hsa-mir-155, hsa-mir-15b, hsa-mir-16-1, hsa-mir-17, hsa-mir-181c, hsa-mir-182, hsa-mir-185, hsa-mir-186, hsa-mir-187, hsa-mir-193a, hsa-mir-195, hsa-mir-200b, hsa-mir-200c, hsa-mir-202, hsa-mir-206, hsa-mir-20a, hsa-mir-21, hsa-mir-211, hsa-mir-212,
hsa-mir-214, hsa-mir-215, hsa-mir-219a-1, hsa-mir-221, hsa-mir-222, hsa-mir-224, hsa-mir-23b, hsa-mir-27b, hsa-mir-29a, hsa-mir-29c, hsa-mir-300, hsa-mir-301a, hsa-mir-301b, hsa-mir-30a, hsa-mir-30b, hsa-mir-30d, hsa-mir-32, hsa-mir-320a, hsa-mir-335, hsa-mir-33a, hsa-mir-340, hsa-mir-34a, hsa-mir-34b, hsa-mir-34c, hsa-mir-362,
hsa-mir-367, hsa-mir-372, hsa-mir-373, hsa-mir-375, hsa-mir-376a-1, hsa-mir-381, hsa-mir-382, hsa-mir-384, hsa-mir-421, hsa-mir-424, hsa-mir-4299, hsa-mir-4465, hsa-mir-449a, hsa-mir-449b, hsa-mir-494, hsa-mir-495, hsa-mir-497, hsa-mir-498, hsa-mir-577, hsa-mir-584, hsa-mir-585, hsa-mir-589, hsa-mir-590, hsa-mir-592, hsa-mir-598,
hsa-mir-599, hsa-mir-605, hsa-mir-616, hsa-mir-635, hsa-mir-661, hsa-mir-7-1, hsa-mir-760, hsa-mir-770, hsa-mir-9-1, hsa-mir-92b, hsa-mir-93, hsa-mir-935, hsa-mir-936, hsa-mir-96, hsa-mir-98

microRNA set: Non-small cell lung cancer
